# CACNG3 IDG ionchannel ARCHS4 coexpression

Organism: Homo sapiens
Source: Enrichr library ARCHS4 IDG Coexp
Set type: genes whose expression correlates most with the named gene across public RNA-seq samples
Resource: http://amp.pharm.mssm.edu/archs4

Genes (299):
ABR, ADAM11, ADAM22, ADCY1, ADGRA1, ADGRB2, ADGRL1, ADORA1, AGAP2, AIFM3, AK5, AKAP6, ANKRD24, ANKRD34A, APBA1, APBB1, APLP1, ARHGDIG, ARHGEF25, ARHGEF4, ARHGEF9, ARNT2, ASPHD1, ASPNAT, ASTN1,
ATP1A3, ATP1B2, ATP2B2, ATP2B3, ATP6V0A1, ATP6V1G2, B3GAT1, B4GAT1, BRSK1, BRSK2, BSN, C11orf87, CA11, CABP1, CADM2, CADM3, CALM1, CALM3, CALY, CAMK2B, CAMK2N1, CAMKK1, CAMKK2, CAMKV, CASKIN1,
CCK, CDH22, CDK5R1, CDK5R2, CEND1, CHD5, CHN1, CHRM1, CHST1, CLCN4, CLIP3, CLSTN1, CLSTN3, CNKSR2, CNTNAP1, CPLX1, CPLX2, CPNE6, CREG2, CTNND2, CTXN3, DDN, DIRAS1, DIRAS2, DLG2,
DLG4, DLGAP1, DLGAP3, DNAJC6, DNM1, DOCK3, DRP2, DUSP8, ENC1, ENO2, EPB41L1, FAIM2, FAM131B, FAM163B, FBXL16, FBXO41, FRMPD4, GABARAPL1, GABBR1, GABBR2, GABRA1, GABRA5, GABRD, GABRG2, GALNT17,
GAS7, GDI1, GNAO1, GPR162, GPR26, GRIN1, GRIN2A, GRM5, HAPLN4, HCN2, HPCA, HPCAL4, HRH3, HSPA12A, HTR5A, IDS, IQSEC2, IQSEC3, ITPKA, JPH3, JPH4, KCNA1, KCNA2, KCNC2, KCNH1,
KCNH3, KCNJ4, KCNJ9, KCNQ2, KCNS1, KCNT1, KIAA0513, KIAA1549L, KIF1A, KIF3C, KIF5A, KIFC2, KLC2, KNDC1, LGI3, LINGO1, LMTK3, LONRF2, LRTM2, LYNX1, MAP1A, MAP3K10, MAPK8IP1, MAPK8IP2, MAPRE3,
MAPT, MGAT5B, MPPED1, MT3, MTURN, MYO5A, MYRIP, NAP1L2, NAPB, NCDN, NCS1, NDRG2, NDRG4, NGB, NGEF, NMNAT2, NPTX1, NPTXR, NRGN, NRN1, NRSN2, NRXN2, NYAP1, OLFM1, OPCML,
PACSIN1, PALM, PAQR6, PCDHGC5, PDE2A, PDXP, PDZD4, PEX5L, PGBD5, PHF24, PHYHIP, PI4KA, PIANP, PIP5K1C, PITPNM3, PLEKHB1, PNCK, PNMA2, PNMA3, PNMA8A, PNMA8B, PPFIA3, PPFIA4, PPP2R2C, PPP3R1,
PREPL, PRKAR1B, PRKCB, PRKCE, PRKCG, PRKCZ, PRRT1, PRRT2, PSD, PSD3, PTGDS, RAB11FIP4, RAB3A, RAB6B, RAP1GAP, RAPGEF4, RASGRF1, RASGRF2, RBFOX1, RBFOX3, RCAN2, RIMS3, RIMS4, RP5-1187M17.10, RPH3A,
RTN3, RUNDC3A, SCAMP5, SCN2A, SCN2B, SCN3B, SCN8A, SEPTIN3, SEPTIN4, SEPTIN5, SERPINI1, SH3GL2, SHANK1, SHC3, SLC12A5, SLC17A7, SLC1A2, SLC22A17, SLC25A22, SLC25A23, SLC6A17, SLC6A7, SLC8A2, SMIM10L2A, SMIM10L2B,
SMIM43, SNAP25, SNAP91, SNCB, SNPH, SOHLH1, SPARCL1, SPRYD3, SPTBN4, SRCIN1, STMN3, STX1A, STX1B, STXBP1, SULT4A1, SV2A, SV2B, SYN1, SYN2, SYNGR1, SYNGR3, SYNJ1, SYNPR, SYP, SYT1,
SYT11, SYT7, TCEAL6, TEF, THRA, TMEM130, TMEM151A, TMEM151B, TMEM178A, TMEM59L, TMOD2, TOLLIP, TPPP, TSPAN7, TTBK1, TUBB4A, UNC13A, UNC5A, VAMP2, VSNL1, VXN, YWHAG, YWHAH, ZNF365
